# regulation of type I interferon production (GO:0032479)

Organism: Mus musculus
Source: miEAA, GO Annotations indirect mature

microRNAs (11):
mmu-miR-5101, mmu-miR-22-3p, mmu-miR-133a-3p, mmu-miR-669b-5p, mmu-miR-206-3p, mmu-miR-759, mmu-miR-1a-3p, mmu-miR-129-5p, mmu-miR-451a, mmu-miR-335-3p, mmu-miR-15a-5p
